# AAGUUAA

Organism: Arabidopsis thaliana
Source: miEAA, miRBase Seed family mature

microRNAs (1):
- ath-miR1888a
